autosomal recessive intellectual developmental disorder 7
Rattus norvegicus, Alliance of Genome Resources disease annotations

An autosomal recessive intellectual developmental disorder that has material basis in homozygous mutation in the TUSC3 gene on chromosome 8p22.

Identifier: DOID:0081183
Synonyms: intellectual developmental disorder 22; INTELLECTUAL DISABILITY, AUTOSOMAL RECESSIVE 7; mental retardation, autosomal recessive 22; mental retardation, autosomal recessive 7; MRT22; MRT7
Parent terms: is a autosomal recessive intellectual developmental disorder
Evidence codes: IEA electronic annotation

Associated genes (1):
- Tusc3 (tumor suppressor candidate 3): implicated via orthology, IEA based on TUSC3 (Hsa)
